Organism: Sus scrofa
Source: Gene Ontology annotations
Aspect: biological process
Evidence codes: IEA electronic annotation

Genes annotated directly (2):
- DNAJC3 (DnaJ heat shock protein family (Hsp40) member C3): involved in, IEA
- SESN2 (sestrin 2): involved in, IEA

GO term: negative regulation of translation in response to endoplasmic reticulum stress
Any process that stops, prevents, or reduces the frequency, rate or extent of translation as a result of endoplasmic reticulum stress.
Identifier: GO:1902010
Synonyms: down regulation of protein biosynthetic process involved in ER stress response; down regulation of protein biosynthetic process involved in response to endoplasmic reticulum stress; down regulation of protein biosynthetic process involved in response to ER stress; down-regulation of protein biosynthetic process involved in ER stress response; down-regulation of protein biosynthetic process involved in response to endoplasmic reticulum stress; down-regulation of protein biosynthetic process involved in response to ER stress
Parent terms: is a negative regulation of translation in response to stress; is a regulation of translation in response to endoplasmic reticulum stress
